GO term: allantoin catabolic process
Species: Pseudomonas aeruginosa PAO1
Database: Gene Ontology annotations
Description: The chemical reactions and pathways resulting in the breakdown of allantoin, (2,5-dioxo-4-imidazolidinyl)urea.
Identifier: GO:0000256
Synonyms: allantoin assimilation; allantoin breakdown; allantoin catabolism; allantoin degradation
Parent terms: is a allantoin metabolic process; is a catabolic process
Aspect: biological process
Evidence codes: IBA biological aspect of ancestor; IEA electronic annotation

Genes annotated directly (4):
- PA0444 (allantoate amidohydrolase): involved in, IBA
- PA1514 (ureidoglycolate hydrolase): involved in, IEA
- alc (allantoicase): involved in, IEA
- arcC (carbamate kinase): involved in, IBA
